GO term: proteasome core complex, alpha-subunit complex
Species: Drosophila melanogaster
Database: Gene Ontology annotations
Description: The proteasome core subcomplex that constitutes the two outer rings of the proteasome core complex. An example of this component is found in Mus musculus.
Identifier: GO:0019773
Parent terms: is a intracellular protein-containing complex; part of proteasome core complex
Aspect: cellular component
Evidence codes: IBA biological aspect of ancestor; IEA electronic annotation; ISS sequence or structural similarity

Genes annotated directly (2):
- Prosalpha1R (Proteasome alpha1 subunit-related): part of, IEA; ISS
- Prosalpha6T (Proteasome alpha6 subunit, Testis-specific): part of, IEA; IBA

Genes annotated directly: part of, IEA; ISS; IBA (10):
- Prosalpha3 (Proteasome alpha3 subunit)
- Prosalpha5 (Proteasome alpha5 subunit)
- Prosalpha4 (Proteasome alpha4 subunit)
- Prosalpha7 (Proteasome alpha7 subunit)
- Prosalpha6 (Proteasome alpha6 subunit)
- Prosalpha4T2 (Proteasome alpha4 subunit, Testis-specific 2)
- Prosalpha4T1 (Proteasome alpha4 subunit, Testis-specific 1)
- Prosalpha2 (Proteasome alpha2 subunit)
- Prosalpha3T (Proteasome alpha3 subunit, Testis-specific)
- Prosalpha1 (Proteasome alpha1 subunit)
